Organism: Homo sapiens
Source: Harmonizome dataset GO Molecular Function Annotations 2015
Set type: molecular function

Genes (1261):
ABCA1, ABCA7, ABCC8, ABCC9, ACKR1, ACKR2, ACKR3, ACKR4, ACKR5, ACVR1, ACVR1B, ACVR1C, ACVR2A, ACVR2B, ACVRL1, ADCYAP1R1, ADGRA1, ADGRA2, ADGRA3, ADGRB1, ADGRB2, ADGRB3, ADGRD1, ADGRD2, ADGRE1,
ADGRE2, ADGRE3, ADGRE5, ADGRF1, ADGRF2P, ADGRF3, ADGRF4, ADGRF5, ADGRG1, ADGRG2, ADGRG3, ADGRG4, ADGRG5, ADGRG6, ADGRG7, ADGRL1, ADGRL2, ADGRL3, ADGRL4, ADGRV1, ADORA1, ADORA2A, ADORA2B, ADORA3, ADRA1A,
ADRA1B, ADRA1D, ADRA2A, ADRA2B, ADRA2C, ADRB1, ADRB2, ADRB3, AGER, AGTR1, AGTR2, AGTRAP, ALK, AMHR2, ANTXR1, ANXA9, APLNR, AR, ARNT, AVPR1A, AVPR1B, AVPR2, AXL, B9D1, BCAM,
BDKRB1, BDKRB2, BMPR1A, BMPR1B, BMPR2, BRD8, BRS3, C3AR1, C5AR1, C5AR2, CALCR, CALCRL, CASR, CASS4, CCKAR, CCKBR, CCR1, CCR10, CCR2, CCR3, CCR4, CCR5, CCR6, CCR7, CCR8,
CCR9, CCRL2, CD14, CD160, CD247, CD27, CD28, CD300A, CD300C, CD36, CD3D, CD3E, CD3G, CD4, CD44, CD47, CD5, CD69, CD72, CD74, CD79A, CD79B, CD80, CD86, CD8A,
CD8B, CELSR1, CELSR2, CELSR3, CHRM1, CHRM2, CHRM3, CHRM4, CHRM5, CHRNA1, CHRNA2, CHRNA3, CHRNA4, CHRNA5, CHRNA6, CHRNB1, CHRNB2, CHRNB4, CHRNE, CHRNG, CLDN3, CLDN4, CLEC1A, CLEC1B, CLEC2D,
CLEC4A, CLEC4M, CLEC7A, CMKLR1, CMKLR2, CNR1, CNR2, CNTFR, CNTLN, COLEC12, CR1, CR2, CRCP, CRHR1, CRHR2, CRIM1, CRY1, CRY2, CSF1R, CSF2RA, CSF2RB, CSF3R, CTSH, CX3CR1, CXCR1,
CXCR2, CXCR3, CXCR4, CXCR5, CXCR6, CYSLTR1, CYSLTR2, DCC, DDR1, DDR2, DISP1, DISP3, DMBT1, DNER, DRD1, DRD2, DRD3, DRD4, DRD5, EBI3, EBP, EDA2R, EDAR, EDNRA, EDNRB,
EFEMP1, EFEMP2, EFNA3, EFNA4, EFNB3, EGFR, ELOVL4, ENG, EPHA1, EPHA10, EPHA2, EPHA3, EPHA4, EPHA5, EPHA6, EPHA7, EPHA8, EPHB1, EPHB2, EPHB3, EPHB4, EPHB6, EPOR, ERBB2, ERBB3,
ERBB4, ESR1, ESR2, ESRRA, ESRRB, ESRRG, EVI2A, F2, F2R, F2RL1, F2RL2, F2RL3, F3, FAS, FCER1A, FCER1G, FCGR1BP, FCGR2C, FCGRT, FCN1, FFAR1, FFAR2, FFAR3, FFAR4, FGFR1,
FGFR2, FGFR3, FGFR4, FGFRL1, FLT1, FLT3, FLT4, FPR1, FPR2, FPR3, FRZB, FSHR, FZD1, FZD10, FZD2, FZD3, FZD4, FZD5, FZD6, FZD7, FZD8, FZD9, GABBR1, GABBR2, GABRA1,
GABRA2, GABRA3, GABRA4, GABRA5, GABRA6, GABRB1, GABRB2, GABRB3, GABRD, GABRE, GABRG1, GABRG2, GABRG3, GABRP, GABRQ, GABRR1, GABRR2, GABRR3, GALR1, GALR2, GALR3, GCGR, GFRA1, GFRA2, GFRA3,
GFRA4, GHR, GHRHR, GHSR, GIPR, GLP1R, GLP2R, GNAT2, GNAT3, GNRHR, GP1BA, GP1BB, GP6, GPBAR1, GPER1, GPR101, GPR119, GPR12, GPR132, GPR135, GPR139, GPR141, GPR142, GPR143, GPR146,
GPR148, GPR149, GPR15, GPR150, GPR151, GPR152, GPR153, GPR156, GPR157, GPR158, GPR160, GPR161, GPR162, GPR17, GPR171, GPR173, GPR174, GPR176, GPR179, GPR18, GPR183, GPR19, GPR20, GPR21, GPR22,
GPR25, GPR26, GPR27, GPR3, GPR31, GPR32, GPR33, GPR34, GPR35, GPR37, GPR37L1, GPR39, GPR4, GPR45, GPR50, GPR52, GPR55, GPR6, GPR61, GPR62, GPR63, GPR65, GPR68, GPR75, GPR78,
GPR82, GPR83, GPR84, GPR85, GPR87, GPR88, GPRC5A, GPRC5B, GPRC5C, GPRC5D, GPRC6A, GRIA1, GRIA2, GRIA3, GRIA4, GRID1, GRID2, GRIK1, GRIK2, GRIK3, GRIK4, GRIK5, GRIN1, GRIN2A, GRIN2B,
GRIN2C, GRIN2D, GRIN3A, GRIN3B, GRM1, GRM2, GRM3, GRM4, GRM5, GRM6, GRM7, GRM8, GRPR, HCAR1, HCAR2, HCAR3, HCRTR1, HCRTR2, HJV, HLA-DOA, HLA-DOB, HLA-DPA1, HLA-DQA2, HLA-DQB1, HLA-DQB2,
HLA-DRA, HLA-DRB3, HNF4A, HNF4G, HPGD, HRH1, HRH2, HRH3, HRH4, HTR1A, HTR1B, HTR1D, HTR1E, HTR1F, HTR2A, HTR2B, HTR2C, HTR3A, HTR3B, HTR3C, HTR3D, HTR3E, HTR4, HTR5A, HTR6,
HTR7, ICAM1, IFNAR1, IFNAR2, IFNGR1, IFNGR2, IFNLR1, IGF1R, IGF2R, IGSF1, IGSF6, IL10RA, IL10RB, IL11RA, IL12B, IL12RB1, IL12RB2, IL13RA1, IL13RA2, IL15RA, IL17RA, IL17RB, IL17RC, IL17RD, IL17RE,
IL18R1, IL1R1, IL1R2, IL1RAP, IL1RAPL2, IL20RA, IL20RB, IL21R, IL22RA1, IL22RA2, IL23R, IL27RA, IL2RA, IL2RB, IL2RG, IL31RA, IL33R, IL36R, IL3RA, IL4R, IL5RA, IL6R, IL6ST, IL7R, IL9R,
INPP5K, INSR, INSRR, INTS6, ITGA11, ITGA2, ITGAL, ITGB2, ITPR1, ITPR2, ITPR3, KCNH1, KCNH2, KCNH3, KCNH4, KCNH5, KCNH8, KDR, KIR2DL4, KIR2DS1, KIR3DL1, KIR3DS1, KISS1R, KIT, KLRB1,
KLRC1, KLRC2, KLRC3, KLRD1, KLRF1, KRT17, LAG3, LANCL1, LEF1, LEPR, LGR4, LGR5, LGR6, LHCGR, LIFR, LILRA1, LILRB1, LILRB5, LOC102725035, LPAR1, LPAR2, LPAR3, LPAR4, LPAR5, LPAR6,
LRP5, LRP5L, LRP6, LRP8, LTB4R, LTB4R2, LTBP1, LTBP4, LTK, LY96, LYVE1, M6PR, MARCO, MAS1, MAS1L, MC1R, MC2R, MC3R, MC4R, MC5R, MCHR1, MCHR2, MERTK, MET, MLNR,
MPL, MR1, MRC1, MRGPRD, MRGPRE, MRGPRF, MRGPRG, MRGPRX1, MRGPRX2, MRGPRX3, MRGPRX4, MS4A2, MST1R, MTNR1A, MTNR1B, MUSK, NCR2, NECTIN1, NECTIN2, NFAM1, NGFR, NISCH, NKX3-1, NLRP6, NMBR,
NMUR1, NMUR2, NOTCH2, NPBWR1, NPBWR2, NPC1, NPC1L1, NPFFR1, NPFFR2, NPR1, NPR2, NPR3, NPSR1, NPTN, NPY, NPY1R, NPY2R, NPY5R, NR0B1, NR0B2, NR1D1, NR1D2, NR1H2, NR1H3, NR1H4,
NR1I2, NR1I3, NR2C1, NR2C2, NR2E1, NR2E3, NR2F1, NR2F2, NR2F6, NR3C1, NR3C2, NR4A1, NR4A2, NR4A3, NR5A1, NR5A2, NR6A1, NRP1, NRP2, NTRK1, NTRK2, NTRK3, NTSR1, NTSR2, OGFR,
OPN1SW, OPN3, OPN4, OPN5, OPRD1, OPRK1, OPRL1, OPRM1, OR10A2, OR10A3, OR10A4, OR10A5, OR10A6, OR10A7, OR10AD1, OR10AG1, OR10C1, OR10G3, OR10G4, OR10G7, OR10G8, OR10G9, OR10H1, OR10H2, OR10H3,
OR10H4, OR10H5, OR10J1, OR10J3, OR10J5, OR10K1, OR10K2, OR10P1, OR10Q1, OR10R2, OR10S1, OR10T2, OR10V1, OR10W1, OR10X1, OR10Z1, OR11A1, OR11G2, OR11H1, OR11H12, OR11H2, OR11H4, OR11H6, OR11L1, OR12D2,
OR12D3, OR13A1, OR13C2, OR13C3, OR13C4, OR13C5, OR13C8, OR13C9, OR13D1, OR13F1, OR13G1, OR13H1, OR13J1, OR14A16, OR14C36, OR14I1, OR14J1, OR1A1, OR1A2, OR1B1, OR1C1, OR1D2, OR1D5, OR1E1, OR1E2,
OR1F1, OR1G1, OR1I1, OR1J1, OR1J2, OR1J4, OR1K1, OR1L1, OR1L3, OR1L4, OR1L6, OR1L8, OR1M1, OR1N1, OR1N2, OR1Q1, OR1S1, OR1S2, OR2A12, OR2A14, OR2A2, OR2A25, OR2A4, OR2A5, OR2AE1,
OR2AG1, OR2AG2, OR2AK2, OR2AP1, OR2AT4, OR2B11, OR2B2, OR2B3, OR2B6, OR2C1, OR2C3, OR2D2, OR2D3, OR2F1, OR2F2, OR2G2, OR2G3, OR2G6, OR2H1, OR2H2, OR2J2, OR2J3, OR2K2, OR2L13, OR2L2,
OR2L3, OR2L5, OR2L8, OR2M2, OR2M3, OR2M4, OR2M5, OR2M7, OR2S2, OR2T1, OR2T10, OR2T11, OR2T12, OR2T2, OR2T27, OR2T29, OR2T3, OR2T33, OR2T34, OR2T35, OR2T4, OR2T5, OR2T6, OR2T8, OR2V1,
OR2V2, OR2W1, OR2W3, OR2W5, OR2Y1, OR2Z1, OR3A1, OR3A2, OR3A3, OR4A15, OR4A16, OR4A47, OR4A5, OR4B1, OR4C11, OR4C12, OR4C13, OR4C15, OR4C16, OR4C3, OR4C46, OR4C6, OR4D1, OR4D10, OR4D11,
OR4D2, OR4D5, OR4D6, OR4D9, OR4F15, OR4F17, OR4F21, OR4F4, OR4F5, OR4F6, OR4K1, OR4K13, OR4K14, OR4K15, OR4K17, OR4K2, OR4K5, OR4L1, OR4M1, OR4M2, OR4N2, OR4N5, OR4P4, OR4Q3, OR4S1,
OR4S2, OR4X1, OR4X2, OR51A2, OR51A4, OR51A7, OR51B2, OR51B4, OR51B5, OR51B6, OR51D1, OR51E1, OR51E2, OR51F2, OR51G1, OR51G2, OR51I1, OR51I2, OR51L1, OR51M1, OR51Q1, OR51S1, OR51T1, OR51V1, OR52A1,
OR52A5, OR52B2, OR52B4, OR52B6, OR52D1, OR52E2, OR52E4, OR52E6, OR52E8, OR52H1, OR52I1, OR52I2, OR52J3, OR52K1, OR52K2, OR52L1, OR52M1, OR52N1, OR52N2, OR52N4, OR52N5, OR52R1, OR52W1, OR56A1, OR56A3,
OR56A4, OR56A5, OR56B1, OR56B4, OR5A1, OR5A2, OR5AC2, OR5AK2, OR5AN1, OR5AP2, OR5AR1, OR5AS1, OR5AU1, OR5B12, OR5B17, OR5B2, OR5B21, OR5B3, OR5C1, OR5D13, OR5D14, OR5D16, OR5D18, OR5F1, OR5H1,
OR5H14, OR5H15, OR5H2, OR5H6, OR5I1, OR5J2, OR5K1, OR5K2, OR5K3, OR5K4, OR5L1, OR5L2, OR5M1, OR5M10, OR5M11, OR5M3, OR5M8, OR5M9, OR5P2, OR5P3, OR5T1, OR5T2, OR5T3, OR5V1, OR5W2,
OR6A2, OR6B1, OR6B2, OR6B3, OR6C1, OR6C2, OR6C3, OR6C4, OR6C6, OR6C65, OR6C68, OR6C70, OR6C74, OR6C75, OR6C76, OR6F1, OR6K2, OR6K3, OR6K6, OR6M1, OR6N1, OR6N2, OR6P1, OR6Q1, OR6S1,
OR6T1, OR6V1, OR6X1, OR6Y1, OR7A10, OR7A17, OR7A5, OR7C1, OR7C2, OR7D2, OR7D4, OR7E24, OR7G1, OR7G2, OR7G3, OR8A1, OR8B12, OR8B2, OR8B3, OR8B4, OR8B8, OR8D1, OR8D2, OR8D4, OR8G1,
OR8G5, OR8H1, OR8H2, OR8H3, OR8I2, OR8J1, OR8J3, OR8K1, OR8K3, OR8K5, OR8S1, OR8U1, OR8U3, OR8U9, OR9A2, OR9A4, OR9G1, OR9G4, OR9I1, OR9K2, OR9Q1, OR9Q2, OSMR, OXER1, OXGR1,
OXTR, P2RX1, P2RX2, P2RX3, P2RX4, P2RX5, P2RX6, P2RX7, P2RY1, P2RY10, P2RY11, P2RY12, P2RY13, P2RY14, P2RY2, P2RY4, P2RY6, P2RY8, PAQR7, PAQR8, PAX8, PDGFRA, PDGFRB, PDGFRL, PGLYRP1,
PGLYRP2, PGLYRP3, PGLYRP4, PGR, PGRMC2, PIGR, PKD1L3, PKD2L1, PLAUR, PLXNA1, PLXNA2, PLXNA3, PLXNA4, PLXNB1, PLXNB2, PLXNB3, PLXND1, PPARA, PPARD, PPARG, PRLHR, PRLR, PROKR1, PROKR2, PTAFR,
PTCH1, PTCH2, PTCHD1, PTCHD3, PTCHD4, PTGDR, PTGDR2, PTGER1, PTGER2, PTGER3, PTGER4, PTGFR, PTGIR, PTH1R, PTH2R, PTK2B, PTPN6, PTPRA, PTPRB, PTPRC, PTPRD, PTPRE, PTPRF, PTPRG, PTPRK,
PTPRM, PTPRN2, PTPRO, PTPRR, PTPRS, PTPRU, PTPRZ1, QRFPR, RAMP1, RAMP2, RAMP3, RARA, RARB, RARG, RET, RGMA, RGMB, RGR, RHO, ROBO1, ROBO2, ROR1, ROR2, RORA, RORC,
ROS1, RRH, RXFP1, RXFP2, RXFP3, RXFP4, RXRA, RXRB, RXRG, RYK, S1PR1, S1PR2, S1PR3, S1PR4, S1PR5, SCARB1, SCARF1, SCTR, SDC4, SELE, SEMA4D, SEMA5A, SFRP1, SFRP2, SFRP4,
SFRP5, SIGLEC8, SIGMAR1, SLAMF1, SLC22A17, SMO, SORCS1, SORCS2, SORCS3, SORL1, SORT1, SSTR1, SSTR2, SSTR3, SSTR4, SSTR5, SUCNR1, TAAR1, TAAR2, TAAR5, TAAR6, TAAR8, TAAR9, TACR1, TACR2,
TACR3, TAPT1, TAS1R1, TAS1R2, TAS1R3, TAS2R1, TAS2R10, TAS2R13, TAS2R14, TAS2R16, TAS2R19, TAS2R20, TAS2R3, TAS2R30, TAS2R31, TAS2R38, TAS2R39, TAS2R4, TAS2R40, TAS2R41, TAS2R43, TAS2R46, TAS2R5, TAS2R50, TAS2R60,
TAS2R7, TAS2R8, TAS2R9, TBXA2R, TEK, TGFBR1, TGFBR2, TGFBR3, THBD, THRA, THRB, TIE1, TLR1, TLR10, TLR2, TLR3, TLR4, TLR5, TLR6, TLR7, TLR9, TM2D1, TMIGD2, TNFRSF10A, TNFRSF10C,
TNFRSF10D, TNFRSF11A, TNFRSF14, TNFRSF18, TNFRSF19, TNFRSF1A, TNFRSF1B, TNFRSF25, TNFRSF4, TNFRSF8, TPRA1, TRHR, TRIM27, TRIM5, TRPV1, TRPV4, TSHR, TSPAN12, TSPO, TUB, TULP1, TYRO3, UNC5C, UTS2R, VDR,
VIPR1, VIPR2, VLDLR, VN1R1, VN1R2, VN1R4, VN1R5, XCR1, XPR1, ZNF219, ZP2

Set: signaling receptor activity
Receiving a signal and transmitting the signal in the cell to initiate a change in cell activity. A signal is a physical entity or change in state that is used to transfer information in order to trigger a response. (Gene Ontology, GO_0038023)
Link: http://amigo.geneontology.org/amigo/term/GO:0038023
